Organism: Homo sapiens
Source: ChEA3 tissue library, heart
Content: genes co-expressed with the factor in samples of this tissue

Co-expressed genes (300):
SOCS2P2, RP11-440D17.2, OR51S1, FAM8A5P, OR51N1P, OR5AM1P, RP11-643A5.1, CTD-2324A24.2, CTC-394G3.1, OR51A6P, RP11-290L1.7, RP13-644M16.1, OR51F2, OR51G2, AC136896.2, IGLVIV-59, OR51A5P, OR52J2P, RPL17P35, AC091069.1, SDAD1P3, AC002127.2, OR51D1, OR51F3P, OR51F1,
RP11-97F8.1, DEFB107B, USP17L19, RPS19P6, RFC5P1, OR52A5, RP11-232D9.4, OR51A7, ADAD1P2, DUTP3, TSPY11P, XXBAC-BPG299F13.15, RP11-146P2.1, ZNF733P, EFL1P2, OR51A8P, RP11-795A2.2, RP11-84O12.3, OR51H1, PSMC1P13, RP11-864G5.7, RP11-1113C11.2, MAPKAPK5P1, RPL30P16, RP13-313G19.2,
TRBJ2-4, OR4K12P, NF1P12, CTD-2132H18.3, PHB1P14, AC007115.3, AC062016.1, ATP6V0E1P4, CTD-2014N11.3, CTD-2206N4.1, DEFB107A, IGLJ7, OR2AS1P, OR51F5P, OR52E1, RAB28P4, RP11-200A13.3, RP11-309H21.4, RP11-341A22.1, RP11-463M14.1, RP11-554L12.3, RP11-654F3.1, TRAV7, WARS2P1, CTD-2210A23.1,
RP11-440L16.1, RP11-344N17.9, AC106901.1, RP11-810F22.1, USP17L10, RPL29P29, RP11-189G24.2, RP11-292K15.1, MTCO3P10, OR51A2, OR51F4P, USP9YP1, OR52Z1, RP11-339D20.1, XKRY, AC016907.2, RP11-362B23.1, RPA2P1, EEF1A1P37, AP000351.4, DPPA2P2, RP4-785J1.1, RP4-801G22.2, YPEL5P1, IFNA7,
RP11-1396O13.22, KB-1410C5.4, MTND3P19, OR5H1, OR5M8, OR8J1, RP11-247C2.1, RP11-697E23.1, RP11-712C7.2, TRMT112P1, CHMP1AP1, AC098592.6, SNRPGP11, SIAH1P1, AC011753.6, LL22NC03-30E12.13, NAP1L4P2, RPL12P5, AC152010.1, AC011998.4, MTND1P26, MTND4P3, HNRNPMP2, AL662852.1, AL929561.1,
BX248413.1, CR388407.1, CR547123.1, CR933783.1, SPANXN2, CYP4F9P, RP11-143E21.1, RP11-22K10.1, RP11-521P1.1, RP11-585K6.2, RP11-688D15.1, RP11-715L17.1, RP13-483F6.2, XTBD1P2, MEP1AP4, OR5AP2, RP11-131J4.12, RP11-220H4.2, RP11-768G3.1, TGIF2LY, HNF4GP1, CTD-2533K21.1, LA16C-4G1.4, RP11-76E17.1, AC132479.4,
CTD-2008P7.7, RP11-111A24.2, OR6K6, MTND4P18, RP11-434J24.2, AC079199.2, TRBV8-2, DEFA9P, RP11-342F21.1, AC023347.2, IGKV2OR22-3, TRBJ2-5, RP11-485O14.1, RP11-348M3.2, AC006989.2, RP11-108M12.2, NTF6G, NANOGP10, RP11-457D20.1, SAPCD2P4, SMC4P1, AC006160.8, CTC-457E21.7, ELK1P1, FTLP16,
MRPL42P3, OR9G1, RP11-213N20.1, RP11-229C3.4, RP11-424E7.5, RP11-507A3.1, RP11-66B24.3, RP11-78E6.1, SLC25A15P2, SUMO2P4, ZYG11AP1, RPL30P1, RP11-361A23.1, AC087499.8, CTD-2533K21.2, RP1-50A13.1, RP11-802H3.1, UBL5P1, OR5AQ1P, RP11-216P16.4, RP11-72J9.1, CYCSP46, TBC1D3P7, AB019438.66, ABC12-47043100G14.2,
ABC8-43014700C16.1, ABC9-43961700F1.1, ABHD17AP7, AC004386.3, AC005040.3, AC005042.1, AC005176.3, AC005626.3, AC005794.1, AC006070.12, AC006133.3, AC006335.10, AC006445.1, AC006499.9, AC007064.29, AC007136.1, AC007322.3, AC007322.5, AC007967.2, AC008622.1, AC008641.1, AC008746.10, AC008984.5, AC008984.6, AC009121.1,
AC009237.13, LINC03052, AC009237.6, AC009480.4, AC009491.1, AC009518.3, AC009892.2, AC009969.1, AC010086.5, AC010141.1, AC010141.6, AC010141.8, AC010154.2, AC010518.2, AC010518.3, AC011380.1, AC012363.1, AC015818.6, AC016734.1, AC018902.1, AC019185.3, AC022210.1, AC023274.4, AC026449.1, AC037482.2,
AC055866.1, AC063956.1, AC063956.2, AC069499.1, AC073130.2, AC078974.2, AC079150.2, AC083939.1, AC087651.1, AC090955.5, AC091304.1, AC092580.2, AC092628.3, AC096649.1, AC097463.1, AC097463.2, AC098784.1, AC103563.5, AC104581.1, AC105009.1, AC106883.1, AC107399.1, AC113618.2, AC114755.2, AC114973.1,
AC133104.2, AC134915.1, AC135999.2, AC136352.1, AC136616.3, AC137675.1, AC151960.1, ADAM20P2, ADAM20P3, AE000660.21, AF196972.10, AF213884.1, AGPAT5P1, AL031601.4, AL049872.1, AL135842.1, AL138751.1, AL158839.1, AL162426.1, AL356135.1, AP000350.7, AP000350.8, AP000362.1, AP000457.2, AP000648.3

Transcription factor: HOXD12 (homeobox D12)
